Ovarian_Bachvarov06_155genes
Homo sapiens, GeneSigDB

Supplementary Table I. List of 155 genes used for cluster analysis-155 genes for which expression differed in primary sensitive and resistant tumors

Tissue: Ovarian
Study organism: Human
Platform: Agilent_Human1Av2
Source paper: PMID 16964388, SuppTable11

Genes (145):
NUF2, CD36, SPC25, H3C12, AHCY, CCL2, SELL, H1-2, HBB, PIK3IP1, TLE4, BUB1, AKAP19, GABRE, ERICH5, STYK1, MALSU1, HINT1, CXCL2, MELK, NNMT, H4C9, LYVE1, CDCA2, CDT1,
FOSB, ACAT2, NDUFA1, GSTA1, COA6, KRTCAP3, H2BC8, HBG1, CDCA7, OSR1, SYCP2, H1-4, SSBP1, SIVA1, NR4A1, SCGB2A1, TLR8, PURB, WAC, H2BC11, SRGN, HBA1, PDCD5, CENPN, PIK3R3,
AMELY, GPR27, HSPE1, H2BC7, ZFP36, ADPGK, SOCS3, GPR183, RFC5, VSIG4, EGR2, MAGEF1, H4C2, F13A1, PGRMC1, BIRC5, H2BC5, H2AZ2, MRPS17, UBL5, BOLA3, LDHB, PCDHB2, SOX2, SCG5,
EPCAM, DOCK5, KLF2, SOX17, TMEM14B, GSTP1, ASNS, BEX2, NR4A3, QTRT2, LAMB3, MACROD2, CPAMD8, F11R, CKS2, PLEK, NELL2, RNFT2, VAMP4, ZNF507, DPEP1, PRSS1, RARRES1, HBG2, SCEL,
FOS, TMEM139, ST6GAL2, ATP5MC3, SNRPF, MYCBP, EYA2, NR4A2, LAMC2, RPGRIP1, PRSS16, PAPLN, H4C15, ASRGL1, CD52, PTCHD1, LAMA3, GUCD1, SAA1, HMGB2, PCDHB5, BEX1, SAA2, SCGB1D1, CXCL12,
AC007000.1, FAM162A, FOLR1, POU5F1, SCGB1D2, GEM, PTGDS, LGR5, H4C13, PSPH, RAB38, MFSD6L, TYMS, UGT2B7, NDC80, CTSV, CFD, SLC6A7, ORAI3, ATF3
